# ZNF416 (zinc finger protein 416)

Organism: Homo sapiens
Source: ChEA3 tissue library, adipose
Content: genes co-expressed with the factor in samples of this tissue

Co-expressed genes (300):
CLP1, TRIAP1, PUS3, WDCP, MED20, PEX12, MAD2L1BP, MKRN2, ALKBH1, SMG8, ALG2, MRPS35, GLO1, PARS2, LNP1, TMEM117, ZNF132, CISD1, MTFR1, MMADHC, TIPRL, SHLD3, ZSWIM3, RPP40, DDX20,
MSL3B, DPCD, MAGT1, CCDC43, SPATA31H1, FASTKD3, ZBED8L, CIAPIN1, C14orf119, RTN4IP1, NIPA2, DHX32, RARS1, MRPL44, APTX, TBCC, KRT10-AS1, KBTBD6, SRPRB, TIMM22, CCNG1, CCT3, DNAAF2, TFB2M, ADO,
OXSM, ERCC8, ZW10, MINPP1, HARBI1, ZNF239, RDH14, FARS2, PET117, SEC23A, GRSF1, CETN2, OGFOD1, COPB1, ZNF79, PSMD10, SMIM13, SNRNP40, ZNF613, RAP1GDS1, MRPS27, BZW2, EIF3I, CCT7, MAIP1,
ZNF229, NANP, GTF2E1, FUCA2, TMCO1, RAE1, RPL32P29, TCTN3, MORN2, ANO10, FAF2, BFAR, RTCB, DIABLO, BNIP1, DOLK, POLR2B, ATP5PB, C8orf76, COPZ1, MCTS1, ALG1, GTPBP8, C1orf74, PSMB5,
TRMT10C, ZNF287, ITFG1, GON7, COPS3, FKBPL, INTS13, PDCD2, AASDHPPT, RPL26L1, ZNF582, MRPL50, MRPL45, FASTKD2, CNOT11, PLRG1, PPIL1, TMEM101, TPI1P2, TBL2, RBBP9, TOMM5, WARS2, TAF9, TIMM17A,
RPUSD2, ZNF627, FH, AAGAB, SNAP47, PSMA5, MICU1, TMEM177, AP1S1, AFG3L2, TRIM61, COQ2, TMX2, NARS2, SIRT4, COIL, MRPL13, ZNF155, GTF2F2, THG1L, UTP18, NTAQ1, NUFIP1, EIF2S1, EID2B,
FAHD1, BLOC1S4, DDX28, THAP1, HSBP1, FASTKD5, TEFM, MRPL30, CCDC51, PDIA6, C4orf46, GET1, PRDX4, NUDT4B, NUDT4P2, SLC39A9, KARS1, GLUD1, ORC5, ZNF565, ULBP3, C1QBP, PTDSS1, GRPEL1, COPS8,
SUMF2, SRXN1, ATP6V1D, TMEM183A, GSTA4, RPF2, GSPT2, PIH1D2, NIP7, CCDC126, C6orf120, YAE1, TP53RK, PDSS1, TFB1M, GTF2H3, ABCE1, RWDD4, NECAP1, YARS2, VPS25, FAM114A2, ACTR10, CDK7, VDAC2,
SLC61A1, PINX1, SDHAF2, LYPLA1, TMED10, TRAPPC2B, C10orf88, LDAH, LSM1, PIGK, RLIG1, LARS2, RPN1, RPE, MRPL47, VDAC1, PRPSAP2, AASDH, CCT6A, TMX2P1, POLR1E, NIF3L1, LZIC, PEX7, PDSS2,
PPA2, FANCF, ICMT, DDX31, SPRTN, DCAF13, JAGN1, METAP1, KTI12, RAN, PSMA1, ALG5, CTD-2021K4.1, CHCHD7, ZNF214, RANBP6, MTERF3, SLC25A38, SLC30A6, LYSMD1, PRMT6, KANSL2, SNPH, CDK5, TXNDC9,
VANGL1, CCT2, TIGAR, VTA1, MED18, ZC3HC1, DPY19L1, SNRPN, NAT1, ZUP1, CAAP1, MRPS10, HPS6, NSF, CCDC71, GSS, IARS1, DNAI3, RPN2, ZNF425, PHF5A, CPSF3, YIPF5, EEF1E1, NME1,
MARS2, C8orf48, TRIM37, UPRT, MRPS16, MSANTD4, TSFM, YIPF1, TIMCC, CCT4, ABHD10, GLRX2, ILF2, TCP1, DCLRE1A, NUP37, PIGN, EIPR1, SDF2, SLC25A17, ARL6, XXYLT1, GPX7, ZNF45, EIF3M
